Organism: Homo sapiens
Source: miEAA, NPInter mature

microRNAs (1):
hsa-miR-125b-2-3p

microRNA set: SYT2
